Gene list: Prostanoid Ligand Receptors R-HSA-391908
Species: Homo sapiens
Database: Enrichr library Reactome 2022
Set type: genes taking part in a curated pathway
Resource: https://reactome.org/download-data

Genes (9):
- PTGFR (prostaglandin F receptor)
- TBXA2R (thromboxane A2 receptor)
- PTGER3 (prostaglandin E receptor 3)
- PTGER2 (prostaglandin E receptor 2)
- PTGDR2 (prostaglandin D2 receptor 2)
- PTGDR (prostaglandin D2 receptor)
- PTGIR (prostaglandin I2 receptor)
- PTGER4 (prostaglandin E receptor 4)
- PTGER1 (prostaglandin E receptor 1)
